GOBP_TRANS_SYNAPTIC_SIGNALING_BY_BDNF_MODULATING_SYNAPTIC_TRANSMISSION
Homo sapiens, MSigDB 2026.2.Hs, GO biological process

trans-synaptic signaling by BDNF, modulating synaptic transmission

Exact source: GO:0099183

Members (5):
- BDNF (brain derived neurotrophic factor)
- NTRK2 (neurotrophic receptor tyrosine kinase 2)
- PLAT (plasminogen activator, tissue type)
- SLITRK5 (SLIT and NTRK like family member 5)
- SYT4 (synaptotagmin 4)
